Organism: Mus musculus
Source: Mouse Genome Informatics, Mammalian Phenotype annotations of single-gene genotypes

Genes whose perturbation gives this phenotype (5):
- Oprm1 (opioid receptor, mu 1): Oprm1<tm1Lyu>/Oprm1<tm1Lyu> PMID:9126934
- Grm7 (glutamate receptor, metabotropic 7): Grm7<tm1Nak>/Grm7<tm1Nak> PMID:32865662
- Esr1 (estrogen receptor 1 (alpha)): Esr1<tm1Ksk>/Esr1<tm1Ksk> PMID:9037078
- Adamtsl2 (ADAMTS-like 2): Adamtsl2<stb>/Adamtsl2<stb> PMID:3593827
- Cyp19a1 (cytochrome P450, family 19, subfamily a, polypeptide 1): Cyp19a1<tm1Sih>/Cyp19a1<tm1Sih> PMID:12845227

Phenotype: abnormal intromission
any anomaly in the insertion or period of insertion of the penis into the vagina in copulation
Identifier: MP:0031628
Synonyms: abnormal intravaginal penile insertion; abnormal intravaginal penis insertion
Parent terms: is a abnormal copulation behavior
